# Presenilin family (PSEN)

Organism: Homo sapiens
Source: HGNC gene groups

References: PMID:32146031, PMID:8875251.

Members (2):
- PSEN1 (presenilin 1)
- PSEN2 (presenilin 2)

Identifier: HGNC group 3618
Parent terms: subgroup of Peptidase family A22
